Organism: Bos taurus
Source: Gene Ontology annotations
Aspect: biological process
Evidence codes: IBA biological aspect of ancestor; IEA electronic annotation

Genes annotated directly (2):
- KNG1 (kininogen 1): involved in, IBA; IEA
- SERPINE1 (serpin family E member 1): involved in, IBA

Genes annotated directly: involved in, IEA (7):
A0A3Q1MBI9, APOE, APOH, PROC, SERPINB10, SERPINE2, TFPI

Further genes annotated to more specific terms (19):
- A0AAF6ZA83
- ADAMTS18 (ADAM metallopeptidase with thrombospondin type 1 motif 18)
- ALOX12 (arachidonate 12-lipoxygenase, 12S type)
- CD9 (CD9 molecule)
- CPB2 (carboxypeptidase B2)
- F11 (coagulation factor XI)
- F12 (coagulation factor XII)
- FGA (fibrinogen alpha chain)
- FGG (fibrinogen gamma chain)
- GP1BA (glycoprotein Ib platelet subunit alpha)
- KLKB1 (kallikrein B1)
- P00974
- PDGFA (platelet derived growth factor subunit A)
- PLAU (plasminogen activator, urokinase)
- PLG (plasminogen)
- PRKCD (protein kinase C delta)
- PRKG1 (protein kinase cGMP-dependent 1)
- SH2B3 (SH2B adaptor protein 3)
- TMX1 (thioredoxin related transmembrane protein 1)

GO term: negative regulation of blood coagulation
Any process that stops, prevents, or reduces the frequency, rate or extent of blood coagulation.
Identifier: GO:0030195
Synonyms: down regulation of blood coagulation; down-regulation of blood coagulation; downregulation of blood coagulation
Parent terms: is a regulation of blood coagulation; is a negative regulation of coagulation; is a negative regulation of wound healing; is a negative regulation of hemostasis
Regulates: negatively regulates blood coagulation
Child terms with annotated genes: negative regulation of platelet activation (12); fibrinolysis (6); positive regulation of fibrinolysis (3)
